rhizomelic chondrodysplasia punctata
Homo sapiens, DISEASES (Jensen lab), knowledge channel; confidence from 1 to 5

A chondrodysplasia punctata that is characterized by disproportionately short stature primarily affecting the proximal parts of the extremities, a typical facial appearance including a broad nasal bridge, epicanthus, high-arched palate, dysplastic external ears, and micrognathia, congenital contractures, characteristic ocular involvement, dwarfism, and severe mental retardation with spasticity.

Identifier: DOID:2580
Synonyms: chondrodysplasia punctata, rhizomelic form; rhizomelic chondrodysplasia punctatas
Parent terms: is a autosomal recessive disease; is a chondrodysplasia punctata; is a peroxisomal disease

Genes annotated directly (4):
- AGPS (alkylglycerone phosphate synthase): confidence 5, MedlinePlus | confidence 4, UniProtKB-KW
- GNPAT (glyceronephosphate O-acyltransferase): confidence 5, MedlinePlus | confidence 4, UniProtKB-KW
- PEX5 (peroxisomal biogenesis factor 5): confidence 4, UniProtKB-KW
- PEX7 (peroxisomal biogenesis factor 7): confidence 5, MedlinePlus | confidence 4, UniProtKB-KW
